Organism: Homo sapiens
Source: GTRD 20.06 (part 5 of 6)
Method: at least one ChIP-seq meta-cluster of the factor in the promoter, -1000 to +100 bp from the transcription start site

Bound genes, continued:
MIR6855 MIR6863 MIR6876 MIR6877 MIR6881 MIR7157 MIR7160 MIR759 MIR762HG MIR7843 MIR7845 MIR8066 MIR8070 MIR8077 MIR8083 MIR885 MIR9-1HG MIR9-3HG MIR924HG MIR934 MIR941-1 MIR941-2 MIR941-3 MIR941-4 MIR941-5
MIR942 MIR99AHG MIRLET7A1 MIRLET7A1HG MIRLET7F1 MIRLET7G MIRLET7I MIRLET7IHG MIS12 MIS18A MIS18BP1 MISFA MISO1 MITD1 MITF MIX23 MKI67 MKKS MKLN1 MKLN1-AS MKNK1 MKRN2 MKS1 MLEC MLECP1
MLF1 MLF1-DT MLH1 MLLT10 MLLT6 MLPH MLST8 MLXIP MLXIPL MLYCD MMAB MMACHC MMADHC MMD MMGT1 MMP16 MMP17 MMP2 MMP21 MMP24 MMP24OS MMP26 MMP3 MMP8 MMP9
MMS19 MMS22L MMUT MN1 MNAT1 MND1 MNMIP1 MNS1 MOB1A MOB1B MOB2 MOB3A MOB4 MOCS2 MOCS2-DT MOCS3 MOGAT2 MOGS MOK MON1A MON1B MON2 MORC2 MORC3 MORC4
MORN3 MOS MOSMO MOSPD1 MOV10 MOXD1 MPC1 MPC2 MPDU1 MPDU1-AS1 MPDZ MPG MPHOSPH10 MPHOSPH8 MPHOSPH9 MPI MPLKIP MPP1 MPP2 MPP3 MPP7 MPPE1 MPPE1P2 MPPED1 MPPED2
MPRIP MPV17 MPV17L2 MPZL1 MPZL2 MRAS MRE11 MREG MRFAP1 MRFAP1L2 MRGBP MRLN MRM1 MRM3 MRM3P1 MRNIP MRNIP-DT MROH1 MROH2B MROH3P MROH8 MRPL1 MRPL10 MRPL11 MRPL12
MRPL13 MRPL16 MRPL17 MRPL19 MRPL20 MRPL20-AS1 MRPL22 MRPL24 MRPL27 MRPL3 MRPL30 MRPL32 MRPL33 MRPL37 MRPL38 MRPL39 MRPL40P1 MRPL43 MRPL44 MRPL45 MRPL47 MRPL49 MRPL50 MRPL51 MRPL52
MRPL53 MRPL54 MRPL55 MRPL57 MRPL57P1 MRPL58 MRPS11 MRPS14 MRPS15 MRPS16 MRPS18A MRPS18B MRPS18C MRPS2 MRPS21 MRPS22 MRPS23 MRPS24 MRPS25 MRPS26 MRPS27 MRPS28 MRPS30 MRPS30-DT MRPS31
MRPS33 MRPS34 MRPS5 MRPS6 MRPS6P1 MRPS7 MRPS9 MRPS9-AS1 MRPS9-AS2 MRRF MRS2 MRTFA MRTFB MRTO4 MS4A6A MS4A6E MS4A7 MSANTD1 MSANTD2 MSANTD2-AS1 MSANTD2P1 MSANTD4 MSC MSC-AS1 MSGN1
MSH2 MSH3 MSH5 MSH5-SAPCD1 MSH6 MSI1 MSI2 MSL1 MSL2 MSMO1 MSMP MSN MSRA MSRB2 MSRB3 MSS51 MST1 MST1L MST1R MSTO1 MSX1 MSX2 MT-ATP6 MT-ATP8 MT-CO3
MT-CYB MT-ND1 MT-ND3 MT-ND4 MT-ND5 MT-ND6 MT-RNR1 MT-RNR2 MT-TA MT-TC MT-TE MT-TF MT-TG MT-TH MT-TI MT-TK MT-TL1 MT-TL2 MT-TM MT-TN MT-TP MT-TS1 MT-TS2 MT-TT MT-TV
MT-TY MT1X MT2A MT3 MTA2 MTA3 MTA3P1 MTATP6P24 MTATP6P9 MTBP MTCH1 MTCL1 MTCL2 MTCO1P11 MTCO1P21 MTCO1P23 MTCO1P28 MTCO1P5 MTCO1P6 MTCO2P6 MTCO3P12 MTCO3P13 MTCO3P2 MTCO3P9 MTCP1
MTDH MTERF1 MTERF2 MTERF4 MTF2 MTFR1 MTFR2 MTG2 MTHFD1 MTHFD1L MTHFR MTIF2 MTIF3 MTMR1 MTMR12 MTMR14 MTMR4 MTMR6 MTMR9 MTNAP1 MTND1P9 MTND2P13 MTND2P15 MTND3P1 MTND3P21
MTND3P9 MTND4P21 MTND6P19 MTO1 MTOR MTOR-AS1 MTPAP MTR MTRES1 MTRES1P1 MTREX MTRF1 MTRF1L MTRFR MTRR MTSS1 MTTP MTURN MTUS1 MTUS1-DT MTUS2 MTX1 MUC1 MUC12 MUC17
MUC19 MUC20 MUC22 MUC3A MUC4 MUC5AC MUCL3 MUS81 MUSK MUSTN1 MUTYH MVB12A MVB12B MVD MVK MX1 MXD1 MXD3 MXI1 MXRA7 MXRA8 MYADM MYB MYBL1 MYBPC1
MYBPC2 MYBPHL MYC MYCBP MYCBP2 MYCBP2-AS1 MYCL MYCL-AS1 MYCNUT MYCT1 MYDGF MYG1 MYH11 MYH14 MYH15 MYH16 MYH2 MYH7B MYH8 MYH9 MYHAS MYL10 MYL11 MYL12-AS1 MYL12A
MYL12B MYL4 MYL6 MYL6B-AS1 MYL7 MYLIP MYLK MYLK2 MYLK3 MYMK MYMX MYNN MYO10 MYO15A MYO15B MYO18A MYO18B MYO19 MYO1A MYO1B MYO1B-AS1 MYO1C MYO1D MYO1E MYO3A
MYO3B MYO3B-AS1 MYO5A MYO5B MYO6 MYO7A MYO9A MYO9B MYOCD MYOF MYOG MYOM1 MYOM2 MYOM3 MYPOP MYRFL MYRIP MYSM1 MYT1 MYT1L MYT1L-AS1 MYZAP MZF1 MZT2A N4BP2
N4BP2L2 N4BP3 NAA11 NAA16 NAA35 NAA38 NAA50 NAA60 NAA80 NAALADL1 NAALADL2 NAB1 NABP2 NACA NACAD NACAP10 NADK NADK2 NAF1 NAGA NAGK NAGLU NAGPA NAGPA-AS1 NAIF1
NAIP NAMPT NAMPT-AS1 NANOS1 NANOS3 NANS NAP1L1 NAP1L1P1 NAP1L4 NAPA NAPB NAPEPLD NAPSA NARF NARF-AS2 NARS1 NARS1P2 NARS2 NASP NAT1 NAT10 NAT14 NATD1 NAV2 NAV2-AS5
NAV3 NAXE NBAS NBEA NBEAL1 NBEAL2 NBN NBPF1 NBPF11 NBPF12 NBPF17P NBPF25P NBPF3 NBPF9 NBR1 NBR2 NCALD NCAM1 NCAM1-AS2 NCAPD2 NCAPD3 NCAPG2 NCAPH NCBP1 NCBP3
NCCRP1 NCDN NCEH1 NCK1 NCK1-DT NCK2 NCKAP1 NCKAP1L NCKAP5 NCKAP5-AS2 NCKAP5L NCLN NCMAP NCOA1 NCOA2 NCOA3 NCOA4 NCOA6 NCOA7 NCOR1 NCOR2 NCR3LG1 NCSTN NDC1 NDC80
NDE1 NDFIP1 NDFIP2-AS1 NDRG2 NDRG3 NDRG4 NDST3 NDST4 NDUFA1 NDUFA10 NDUFA12 NDUFA2 NDUFA3 NDUFA5 NDUFA6-DT NDUFA8 NDUFAB1 NDUFAB1P1 NDUFAF1 NDUFAF2 NDUFAF2P1 NDUFAF3 NDUFAF5 NDUFAF6 NDUFAF8
NDUFB10P2 NDUFB2 NDUFB2-AS1 NDUFB3 NDUFB4 NDUFB4P2 NDUFB4P3 NDUFB7 NDUFB8 NDUFB9 NDUFC1 NDUFS2 NDUFS4 NDUFS5 NDUFV1 NDUFV1-DT NDUFV2 NDUFV2-AS1 NDUFV3 NEAT1 NEB NECAB2 NECAB3 NECAP1 NECTIN1-AS1
NECTIN2 NECTIN3 NECTIN4 NEDD4L NEDD8 NEDD8-MDP1 NEFL NEGR1 NEIL1 NEK11 NEK2 NEK2-DT NEK3 NEK6 NEK8 NEK9 NELFA NELFCD NELFE NELL1 NELL2 NEMF NEMP1 NEMP2-DT NEO1
NEPRO-AS1 NET1 NEU2 NEU3 NEU4 NEURL1 NEURL1-AS1 NEURL2 NEURL3 NEURL4 NEXN NF1 NF2 NFATC2 NFATC2IP NFATC3 NFATC4 NFE2L1 NFE2L1-DT NFE2L2 NFE2L3 NFIA NFIA-AS1 NFIA-AS2 NFIB
NFIB-AS1 NFIC NFIX NFKB1 NFKB2 NFKBIB NFKBIL1 NFKBIZ NFS1 NFU1 NFX1 NFYC NGEF NGFR NGLY1 NGRN NHEJ1 NHERF1 NHERF2 NHLH2 NHLRC2 NHLRC3 NHP2 NHSL1 NHSL2
NHSL3 NIBAN1 NIBAN3 NIF3L1 NIFK NIFKP9 NIN NINL NIP7 NIPA1 NIPAL1 NIPBL NIPSNAP2 NISCH NKAIN1 NKAIN4 NKAP NKAPD1 NKAPP1 NKG7 NKILA NKIRAS1 NKIRAS2 NKTR NKX2-1
NKX6-1 NLGN1 NLK NLRC5 NLRP11 NLRP14 NLRP2 NLRP4 NLRP5 NLRX1 NMBR NME1 NME1-NME2 NME2 NME4 NME7 NME8 NME9 NMNAT1 NMNAT3 NMRAL1 NMRK1 NMS NMT1 NMT2
NNMT NOA1 NOC2L NOC3L NOCT NOL10 NOL11 NOL12 NOL3 NOL4 NOL4L NOL4L-AS1 NOL4L-DT NOL7 NOL8 NOL9 NOLC1 NOM1 NONO NOP10 NOP16 NOP2 NOP35P1 NOP53 NOP56
NOP58 NOPCHAP1 NORAD NOS1 NOSIP NOSTRIN NOTCH1 NOTCH2P1 NOTCH3 NOXO1 NPAS1 NPAS2 NPAS3 NPAT NPB NPBWR2 NPC1 NPC2 NPDC1 NPEPPS NPEPPSP1 NPFF NPHP3 NPHP3-ACAD11 NPHP4
NPHS1 NPIPB2 NPL NPLOC4 NPM1 NPM1P17 NPM1P23 NPM1P40 NPNT NPR1 NPR3 NPRL3 NPSR1-AS1 NPTN NPTX1 NPW NQO1-DT NR1D1 NR1H2 NR1H3 NR1I3 NR2C2 NR2C2AP NR2E3 NR2F1-AS1
NR2F2 NR2F2-AS1 NR3C1 NR3C2 NR4A1 NR4A2 NR4A3 NR6A1 NRAS NRAV NRBP1 NRCAM NRDC NRDE2 NREP NREPP1 NRF1 NRG1 NRG2 NRG4 NRIP1 NRIP2 NRIP3 NRIP3-DT NRK
NRL NRM NRP1 NRP2 NRSN1 NRSN2 NRSN2-AS1 NRXN1 NRXN2 NRXN3 NSA2 NSD1 NSD2 NSD3 NSG2 NSMAF NSMCE1-DT NSMCE2 NSMCE4A NSMF NSRP1 NSRP1P1 NSUN2 NSUN3 NSUN4
NSUN6 NSUN7 NT5C1B NT5C2 NT5C3A NT5C3B NT5DC3 NT5DC4 NT5M NTAN1P3 NTAQ1 NTF4 NTMT1 NTN3 NTN4 NTN5 NTNG1 NTPCR NTRK3 NTSR1 NUAK1 NUB1 NUBP1 NUBPL NUCB1
NUCLEOLIN NUDC NUDCD1 NUDCD2 NUDCD3 NUDT13 NUDT15 NUDT16 NUDT16-DT NUDT19 NUDT19P6 NUDT2 NUDT21 NUDT22 NUDT3 NUDT5 NUDT6 NUDT9 NUF2 NUFIP1 NUFIP2 NUMA1 NUMA1-AS1 NUMBL NUP107
NUP133 NUP155 NUP160 NUP188 NUP205 NUP210 NUP210L NUP214 NUP35 NUP37 NUP42 NUP43 NUP50 NUP50-DT NUP54 NUP58 NUP62 NUP85 NUP88 NUP98 NUS1 NUSAP1 NUTM1 NVL NXN
NXPE3 NXPH1 NXPH4 NXT1 NXT2 OAF OARD1 OAS3 OAT OAZ2 OBI1 OBSCN OBSL1 OCIAD1 OCIAD2 ODAD1 ODAD2 ODAD4 ODF2 ODF2L ODR4 OFD1 OGA OGDH OGFOD1
OGFOD2 OGFR OGG1 OGT OIP5 OLA1 OLFM1 OLFM3 OLFM4 OLFML2B OLFML3 OLMALINC OLR1 OMA1 OOSP1P1 OPA1 OPA3 OPALIN OPCML OPLAH OPN1SW OPRD1 OPRK1 OPRL1 OR10A2
OR10AH1P OR10G4 OR10H1 OR10H3 OR10P1 OR11G1P OR13E1P OR14K1 OR1F2P OR1H1P OR1K1 OR1N2 OR2AE1 OR2AG1 OR2B11 OR2F1 OR2F2 OR2K2 OR2W5P OR4D10 OR4F13P OR4F14P OR4K3 OR51F1 OR51F3P
OR51G2 OR51H2P OR51T1 OR5A1 OR5AC2 OR5AW1P OR5B12 OR5BN2P OR5J7P OR5M8 OR5M9 OR6C3 OR6U2P OR7E121P OR7E47P OR7E85BP OR7E94P OR7G1 OR8B8 OR8X1P OR9H1 ORC1 ORC2 ORC3 ORC5
ORC6 ORMDL1 ORMDL2 ORMDL3 OS9 OSBP OSBPL10 OSBPL11 OSBPL1A OSBPL3 OSBPL7 OSBPL9 OSBPL9P1 OSCP1 OSER1 OSER1-DT OSGEP OSGEPL1 OSGEPL1-AS1 OSGIN2 OSR2 OSTC OSTCP1 OSTCP2 OSTM1
OTOAP1 OTOR OTP OTUD3 OTUD4 OTUD6B OTUD6B-AS1 OTUD7A OTUD7B OTULIN OTULIN-DT OTULINL OTX1 OVOS2P OXCT1 OXNAD1 OXR1 OXSM OXTR P2RX6 P2RY12 P3H1 P3H2 P3H2-AS1 P3H4
P4HA1 P4HA2 P4HB PA2G4 PAAF1 PABIR1 PABIR2 PABPC1 PABPC1L PABPC4 PABPC4L PABPC5 PABPC5-AS1 PABPN1 PACRG PACRG-AS2 PACRG-AS3 PACRGL PACS1 PACS2 PACSIN1 PACSIN2 PADI6 PAF1 PAFAH1B1
PAFAH1B2 PAFAH1B3 PAFAH2 PAGR1 PAH PAICS PAIP1 PAIP2 PAIP2B PAK1 PAK2 PAK4 PALB2 PALLD PALM PALM2AKAP2-AS1 PALM3 PALMD PALS1 PALS2 PAM16 PAN2 PAN3 PANK1 PANK1-AS1
PANK2 PANO1 PAOX PAPOLA PAPOLB PAPOLG PAPPA2 PAPSS1 PAQR3 PAQR4 PAQR7 PAQR8 PAQR9-AS1 PARAIL PARD3 PARD3B PARD6B PARD6G PARGP1 PARK7 PARL PARN PARP1 PARP10 PARP12
PARP15 PARP2 PARP4 PARP6 PARP8 PARP9 PARPBP PARS2 PARVA PARVB PARVG PATJ PATL1 PATZ1 PAX1 PAX2 PAX3 PAX5 PAX8 PAX9 PAXBP1 PAXBP1-AS1 PBK PBLD PBOV1
PBRM1 PBX1 PBX1-AS1 PBXIP1 PCAT19 PCAT4 PCBP1 PCBP1-AS1 PCBP2 PCBP2P4 PCBP3 PCBP4 PCCB PCDH1 PCDH15 PCDH19 PCDH7 PCDHA10 PCDHB16 PCDHB5 PCDHB8 PCDHGA3 PCDHGB4 PCDHGB7 PCDHGC3
PCED1A PCED1B PCED1B-AS1 PCED1CP PCF11 PCGF1 PCGF2 PCGF3 PCGF3-AS1 PCGF5 PCID2 PCIF1 PCK1 PCK2 PCLAF PCLO PCM1 PCMTD1 PCMTD2 PCNA PCNP PCNT PCNX1 PCNX2 PCOLCE
PCOLCE-AS1 PCOLCE2 PCOTH PCSK2 PCSK5 PCSK7 PCYOX1 PCYOX1L PCYT1A PCYT1B PDAP1 PDCD10 PDCD11 PDCD2L PDCD4 PDCD6IP PDCL3P6 PDCL3P7 PDE11A PDE1C PDE2A PDE3A PDE4B PDE4D PDE4DIP
PDE4DIPP6 PDE6D PDE7A PDE7B-AS1 PDE8A PDGFA PDGFB PDGFC PDGFD PDGFRB PDGFRL PDHA1 PDHB PDIA4 PDIA5 PDIK1L PDK1 PDK2 PDK3 PDK4 PDLIM1 PDLIM1P3 PDLIM2 PDLIM3 PDLIM5
PDLIM7 PDP1 PDPK1 PDRG1 PDS5A PDS5B PDSS1 PDSS2 PDXDC1 PDXP PDXP-DT PDZD11 PDZD2 PDZD7 PDZD8 PDZPH1P PDZRN3 PDZRN3-AS1 PEAK1 PEBP4 PEBP4-AS1 PECAM1 PECR PEF1 PEG3
PELI1 PELP1-DT PEMT PENK PEPD PER1 PER2 PERP PES1 PEX1 PEX11A PEX12 PEX13 PEX16 PEX19 PEX2 PEX3 PEX39 PEX5 PEX5L PEX7 PFAS PFDN4 PFDN6 PFKFB3
PFKL PFKM PFN2 PFN4 PGAM5 PGAP1 PGAP2 PGAP3 PGAP4 PGBD4 PGBD5 PGCKA1 PGD PGDP1 PGF PGK1 PGM1 PGM2 PGM2L1 PGM3 PGM5 PGM5P2 PGM5P3-AS1 PGP PGPEP1L
PGRMC1 PGRMC2 PGS1 PHACTR1 PHACTR2 PHACTR3 PHACTR4 PHAF1 PHB1 PHB1P14 PHC1 PHC2 PHC3 PHF10 PHF11 PHF12 PHF14 PHF19 PHF2 PHF20 PHF21A PHF21B PHF3 PHF5A PHF6
PHF7 PHGDH PHIP PHKG2 PHLDA1-AS1 PHLDB1 PHLDB2 PHLDB3 PHLPP1 PHLPP2 PHOSPHO1 PHOSPHO2 PHOX2B PHOX2B-AS1 PHPT1 PHTF1 PHTF2 PHYHD1 PI16 PI4K2A PI4KA PI4KB PIANP PIAS3 PIBF1
PICALM PICSAR PID1 PIDD1 PIERCE1 PIEZO1 PIEZO2 PIF1 PIGA PIGB PIGBOS1 PIGC PIGG PIGK PIGL PIGM PIGN PIGQ PIGS PIGT PIGU PIGV PIGX PIGZ PIH1D1
PIH1D2 PIK3C2A PIK3C2B PIK3C3 PIK3CA PIK3CB PIK3CD PIK3CD-AS1 PIK3CDP1 PIK3CG PIK3R1 PIK3R3 PIKFYVE PIM1 PIN4 PINK1 PINK1-AS PINLYP PINX1 PIP PIP4K2A PIP4K2B PIP4K2C PIP4P1 PIP4P2
PIP5K1A PIP5K1B PIP5KL1 PIPOX PITHD1 PITPNA PITPNB PITPNC1 PITPNM2 PITPNM2-AS1 PITPNM3 PITX2 PITX3 PIWIL2 PJA1 PKD1 PKD1L1 PKD1L2 PKD2 PKD2L2 PKDCC PKHD1L1 PKIA PKIB PKIG
PKM PKMYT1 PKN2 PKN3 PKNOX2 PKNOX2-DT PKP1 PKP4 PLA1A PLA2G12A PLA2G12B PLA2G2A PLA2G2C PLA2G4C PLA2G4E PLA2G4E-AS1 PLA2G5 PLA2G6 PLA2R1 PLAAT1 PLAAT5 PLAC8 PLAG1 PLAGL1 PLAT
PLAU PLB1 PLBD1 PLBD2 PLCD3 PLCD4 PLCE1 PLCE1-AS2 PLCG1 PLCG1-AS1 PLCH1 PLCH2 PLCL1 PLCL2 PLCXD2 PLCZ1 PLD3 PLEC PLEKHA2 PLEKHA3 PLEKHA4 PLEKHA6 PLEKHA7 PLEKHA8 PLEKHA8P1
PLEKHB1 PLEKHD1 PLEKHF2 PLEKHG1 PLEKHG2 PLEKHG4 PLEKHG5 PLEKHG6 PLEKHH1 PLEKHH2 PLEKHH3 PLEKHM1 PLEKHM3 PLEKHO1 PLEKHS1 PLG PLGRKT PLK2 PLK3 PLK5 PLLP PLOD2 PLOD3 PLPBP PLPP1
PLPP3 PLPP4 PLPP5 PLPP6 PLPPR1 PLPPR4 PLRG1 PLS1 PLS3 PLSCR1 PLXDC1 PLXNA2 PLXNB1 PLXND1 PMAIP1 PMEL PMEPA1 PML PMP22 PMPCA PMPCB PMS1 PMS2CL PMVK PNCK
PNKD PNKP PNLIPRP1 PNMA1 PNMA2 PNMA8A PNMT PNN PNN-AS1 PNO1 PNOC PNP PNPLA2 PNPLA3 PNPLA6 PNPLA8 PNPT1 PNRC1 PNRC2 POC1A POC1B-GALNT4 POC5 PODNL1 PODXL POFUT1
POFUT2 POFUT3 POGK POGLUT1 POGLUT2 POGLUT3 POGZ POLA2 POLB POLD1 POLD2 POLD3 POLD4 POLDIP3 POLE POLE2 POLE3 POLE4 POLG POLG-DT POLG2 POLH POLI POLK POLL
POLM POLN POLQ POLR1A POLR1B POLR1C POLR1E POLR1F POLR1G POLR1H POLR1HASP POLR2B POLR2D POLR2H POLR2J POLR2J3-UPK3BL2 POLR2J4 POLR2K POLR2L POLR2M POLR3A POLR3B POLR3C POLR3D POLR3E
POLR3F POLR3GL POLRMT POLRMTP1 POM121 POM121C POMGNT1 POMK POMP POMT1 POMT2 POMZP3 PON1 PON2 POP1 POP4 POP7 POPDC1 POPDC1-AS1 POPDC3 POR POT1 POU1F1 POU2AF1 POU2AF2
POU2F1 POU2F2 POU2F3 POU3F3 POU6F1 POU6F2 PPA2 PPAN PPAN-P2RY11 PPARA PPARG PPARGC1A PPARGC1B PPAT PPATP1 PPBP PPBPP2 PPCDC PPCS PPDPF PPDPFL PPEF1 PPEF2 PPFIA2 PPFIA3
PPFIBP1 PPFIBP2 PPHLN1 PPIA PPIAP10 PPIAP26 PPIAP28 PPIAP46 PPIAP67 PPIAP68 PPIB PPID PPIG PPIH PPIL2 PPIL3 PPIL4 PPIP5K2 PPL PPM1A PPM1B PPM1D PPM1F PPM1G PPM1H
PPM1J PPM1L PPM1M PPM1N PPOX PPP1CB PPP1CC PPP1R10 PPP1R11 PPP1R12A PPP1R12C PPP1R13B PPP1R13L PPP1R14A PPP1R14B PPP1R14B-AS1 PPP1R15A PPP1R16A PPP1R18 PPP1R1A PPP1R1C PPP1R2 PPP1R21 PPP1R35 PPP1R37
PPP1R3B PPP1R3D PPP1R3E PPP1R3F PPP1R7 PPP1R8 PPP1R8P1 PPP1R9A-AS1 PPP2CA PPP2CB PPP2R1A PPP2R1B PPP2R2A PPP2R2B PPP2R2C PPP2R2D PPP2R3A PPP2R3C PPP2R5B PPP2R5C PPP3CA PPP3CB-AS1 PPP3CC PPP3R1 PPP4C
PPP4R1 PPP4R2 PPP4R3B PPP4R3B-DT PPP4R4 PPP5C PPP5D1P PPP6C PPP6R1 PPP6R3 PPRC1 PPT1 PPT2 PPT2-EGFL8 PPTC7 PPWD1 PRAC2 PRADC1 PRAG1 PRAME PRAMEF31P PRANCR PRB4 PRC1 PRCC
PRCD PRCP PRDM1 PRDM10 PRDM15 PRDM16 PRDM2 PRDM4 PRDM8 PRDX1 PRDX5 PRDX6-AS1 PREB PRECSIT PRELID1 PRELID3B PRELID3BP11 PRELID3BP5 PRELP PREPL PRH2 PRICKLE1 PRICKLE2 PRICKLE2-AS3 PRIM1
PRIM2 PRKAA1 PRKAB1 PRKAB1-AS1 PRKAB2 PRKACA PRKACB PRKAG1 PRKAG2 PRKAG2-AS2 PRKAR1A PRKAR1B PRKAR1B-AS2 PRKAR2A PRKAR2A-AS1 PRKAR2B PRKCA PRKCB PRKCE PRKCH PRKCI PRKCSH PRKD1 PRKD2 PRKD3
PRKD3-DT PRKDC PRKG2 PRKN PRKRIP1 PRLR PRM1 PRM3 PRMT1 PRMT2 PRMT2IP PRMT3 PRMT5 PRMT5-DT PRMT6 PRMT7 PRMT9 PRND PRO1804 PROCA1 PROKR2 PROM1 PROP1 PRORP PRORSD1P
PROSER1 PROSER2 PROSER3 PROX1 PROX1-AS1 PROZ PRP4K PRPF18 PRPF19 PRPF3 PRPF31 PRPF38A PRPF38B PRPF39 PRPF4 PRPF40A PRPF40B PRPF6 PRPF8 PRPH PRPSAP1 PRPSAP2 PRR11 PRR13 PRR14
PRR14L PRR15 PRR16 PRR19 PRR23B PRR3 PRR4 PRR5L PRR7 PRRC1 PRRC2B PRRC2C PRRG1 PRRG2 PRRG3 PRRT1 PRRT2 PRRT3 PRRT4 PRRX1 PRRX2 PRSS12 PRSS2 PRSS22 PRSS23
PRSS27 PRSS51 PRSS53 PRSS54 PRUNE2 PRXL2C PSD PSD2-AS1 PSD3 PSD3-AS1 PSEN1 PSENEN PSG1 PSG2 PSG3 PSG6 PSG8-AS1 PSIP1 PSMA1 PSMA2 PSMA3 PSMA3-AS1 PSMA5 PSMA6 PSMA7
PSMA8 PSMB1 PSMB2 PSMB3 PSMB4 PSMB5 PSMB6 PSMB7 PSMB9 PSMC1P2 PSMC2 PSMC2P1 PSMC3P1 PSMC4 PSMC5 PSMC6 PSMD1 PSMD10 PSMD10P3 PSMD11 PSMD12 PSMD13 PSMD14 PSMD14-DT PSMD2
PSMD3 PSMD4 PSMD5 PSMD7 PSMD8 PSMD9 PSME1 PSME2 PSME3 PSME3IP1 PSMF1 PSMG1 PSMG2 PSPC1 PSPH PSRC1 PSTK PSTPIP1 PTAR1 PTBP1 PTBP2 PTBP3 PTCD1 PTCD2 PTCD3
PTCH1 PTCHD1 PTENP1 PTENP1-AS PTGER4 PTGES3 PTGFRN PTGR2 PTGR3 PTGS1 PTH2 PTK2 PTK2B PTK6 PTMA PTOV1 PTOV1-AS1 PTP4A1 PTP4A2 PTP4A3 PTPA PTPDC1 PTPN1 PTPN12 PTPN2
PTPN23-DT PTPN4 PTPN5 PTPRA PTPRB PTPRD PTPRD-AS1 PTPRE PTPRF PTPRG PTPRG-AS1 PTPRJ PTPRM PTPRN PTPRO PTPRQ PTPRR PTPRT PTPRU PTPRZ1 PTRH2 PTRHD1 PTTG1IP PTTG3P PUF60
PUM1 PUM2 PUM3 PURG PUS1 PUS10 PUS3 PUSL1 PVALB PVALEF PVR PVT1 PWP1 PWWP2A PWWP3A PXDC1 PXDN PXDNL PXMP2 PXN-AS1 PXT1 PXYLP1 PYCR1 PYCR2 PYGB
PYGL PYGO2 PYM1 PYROXD1 PYROXD2 PYURF QARS1 QDPR QKI QNG1 QPCT QPCTL QPRT QRFP QRICH2 QRSL1 QSER1 QTGAL QTMAN QTMAN-AS1 R3HCC1 R3HCC1L R3HDM1 R3HDM2 R3HDM2-DT
RAB11A RAB11FIP2 RAB11FIP3 RAB11FIP4 RAB11FIP5 RAB14 RAB15 RAB17 RAB17-DT RAB18 RAB19 RAB1B RAB23 RAB27A RAB27B RAB28 RAB28P3 RAB29 RAB2A RAB30 RAB32 RAB33B RAB34 RAB35 RAB36
RAB39A RAB39B RAB3A RAB3GAP1 RAB3GAP2 RAB3IP RAB3IP-DT RAB40B RAB40C RAB4A RAB4B RAB5A RAB5B RAB5IF RAB7B RAB8B RABAC1 RABEP2 RABEPK RABGAP1 RABGAP1L RABGEF1 RABGEF1P1 RABGGTA RABGGTB
RABIF RABL6 RAC1 RACGAP1 RACK1 RAD17 RAD18 RAD21 RAD21-AS1 RAD23B RAD50 RAD51 RAD51AP1 RAD51B RAD51C RAD52 RAD54B RAD54L RAD9A RAD9B RADIL RAE1 RAET1G RAET1K RAF1
RAF1P1 RAG1 RAI1 RAI14 RALBP1 RALGAPA1 RALGAPA1P1 RALGAPA2 RALGAPB RALGDS RALY RALYL RAMAC RAMP1 RAMP2 RAN RANBP10 RANBP17 RANBP2 RANBP3L RANBP6 RANGAP1 RANGRF RAP1B RAP1GAP
RAP2A RAP2B RAP2C RAPGEF1 RAPGEF2 RAPGEF3 RAPGEF4 RAPGEF4-AS1 RAPGEF5 RAPH1 RAPSN RARA RARA-AS1 RARG RARS1 RARS2 RASAL2-AS1 RASD1 RASGEF1A RASGEF1B RASGRP3 RASIP1 RASL11A RASSF1 RASSF2
RASSF3 RASSF3-AS1 RASSF5 RASSF6 RASSF8 RASSF8-AS1 RAVER1 RAVER2 RB1 RB1-DT RB1CC1 RBAK RBAK-RBAKDN RBBP4 RBBP5 RBBP8 RBBP8-AS1 RBFOX1 RBFOX2 RBFOX3 RBIS RBISP6 RBKS RBL1 RBM12
RBM12B RBM12B-DT RBM14 RBM14-RBM4 RBM15 RBM15-AS1 RBM15B RBM18 RBM19 RBM20 RBM22 RBM23 RBM24 RBM25 RBM26 RBM26-AS1 RBM27 RBM27-POU4F3 RBM28 RBM33 RBM34 RBM38 RBM39 RBM4 RBM41
RBM42 RBM45 RBM47 RBM48 RBM4B RBM7 RBM8A RBMS1 RBMS3 RBMS3-AS2 RBMS3-AS3 RBMX RBMXL1 RBPJ RBPMS RBPMS-AS1 RBSN RC3H1 RC3H1-DT RC3H2 RCAN1 RCBTB2 RCC1 RCCD1 RCHY1
RCL1 RCN1 RCN2 RCOR1 RCOR3 RD3L RDH10-AS1 RDH11 RDH12 RDH13 RDH14 RDH5 RDUR RDX RECK RECQL RECQL5 REDIC1 REEP1 REEP2 REEP4 REG1B REG3G REG4 REL-DT
RELCH RELL1 RELL2 RELN RENBP REPIN1 REPS1 RERE RERG RESF1 REST RETN RETNLB RETREG1 RETREG2 RETREG3 RETSAT REV1 REV3L REXO1 REXO2 REXO5 RFC1 RFC2 RFC3
RFC3P1 RFC4 RFC5 RFESD RFFL RFK RFNG RFPL3 RFPL3S RFT1 RFX2 RFX3 RFX8 RFXANK RFXAP RGL1 RGL2 RGMA RGMB RGMB-AS1 RGR RGS12 RGS17 RGS19 RGS2
RGS20 RGS22 RGS3 RGS5 RGS6 RGS9 RGS9BP RGSL1 RHBDD1 RHBDD2 RHBDF1 RHBDF2 RHBDL3 RHCE RHCG RHEB RHEBL1 RHEX RHNO1 RHOBTB1 RHOBTB2 RHOBTB3 RHOF RHOH RHOJ
RHOQ RHOT1 RIC1 RIC3 RIC8A RIDA RIF1 RIIAD1 RIMKLA RIMKLB RIMS1 RIMS3 RIN1 RIN2 RING1 RINT1 RIOK1 RIOK2 RIOK3 RIOX1 RIOX2 RIPK1 RIPK3 RIPOR1 RIPOR3
RIPOR3-AS1 RIPPLY1 RIPPLY2 RIPPLY3 RIT1 RITA1 RLF RLIM RMC1 RMDN2 RMI1 RMI2 RMND1 RMND5A RMND5B RMP24 RMP64 RMRP RMST RN7SK RN7SKP1 RN7SKP103 RN7SKP104 RN7SKP114 RN7SKP115
RN7SKP129 RN7SKP134 RN7SKP14 RN7SKP142 RN7SKP145 RN7SKP154 RN7SKP16 RN7SKP167 RN7SKP169 RN7SKP17 RN7SKP171 RN7SKP174 RN7SKP175 RN7SKP179 RN7SKP218 RN7SKP235 RN7SKP24 RN7SKP247 RN7SKP250 RN7SKP276 RN7SKP284 RN7SKP287 RN7SKP29 RN7SKP292 RN7SKP299
RN7SKP3 RN7SKP30 RN7SKP39 RN7SKP48 RN7SKP59 RN7SKP92 RN7SKP98 RN7SKP99 RN7SL1 RN7SL101P RN7SL117P RN7SL120P RN7SL127P RN7SL130P RN7SL132P RN7SL140P RN7SL14P RN7SL170P RN7SL174P RN7SL181P RN7SL182P RN7SL183P RN7SL184P RN7SL18P RN7SL2
RN7SL20P RN7SL211P RN7SL217P RN7SL237P RN7SL267P RN7SL268P RN7SL282P RN7SL294P RN7SL304P RN7SL305P RN7SL309P RN7SL314P RN7SL34P RN7SL35P RN7SL364P RN7SL371P RN7SL378P RN7SL380P RN7SL382P RN7SL392P RN7SL404P RN7SL41P RN7SL431P RN7SL43P RN7SL444P
RN7SL447P RN7SL44P RN7SL45P RN7SL468P RN7SL478P RN7SL496P RN7SL497P RN7SL498P RN7SL505P RN7SL521P RN7SL52P RN7SL535P RN7SL538P RN7SL605P RN7SL612P RN7SL615P RN7SL621P RN7SL625P RN7SL638P RN7SL647P RN7SL653P RN7SL657P RN7SL658P RN7SL684P RN7SL715P
RN7SL738P RN7SL751P RN7SL769P RN7SL778P RN7SL784P RN7SL794P RN7SL803P RN7SL811P RN7SL815P RN7SL820P RN7SL822P RN7SL832P RN7SL847P RN7SL860P RN7SL862P RN7SL88P RNA5SP106 RNA5SP121 RNA5SP126 RNA5SP146 RNA5SP152 RNA5SP156 RNA5SP160 RNA5SP166 RNA5SP171
RNA5SP179 RNA5SP182 RNA5SP192 RNA5SP20 RNA5SP204 RNA5SP208 RNA5SP212 RNA5SP22 RNA5SP221 RNA5SP239 RNA5SP240 RNA5SP241 RNA5SP256 RNA5SP257 RNA5SP258 RNA5SP260 RNA5SP270 RNA5SP280 RNA5SP283 RNA5SP285 RNA5SP286 RNA5SP289 RNA5SP292 RNA5SP293 RNA5SP298
RNA5SP304 RNA5SP330 RNA5SP334 RNA5SP336 RNA5SP351 RNA5SP362 RNA5SP367 RNA5SP368 RNA5SP379 RNA5SP382 RNA5SP384 RNA5SP388 RNA5SP390 RNA5SP392 RNA5SP395 RNA5SP41 RNA5SP429 RNA5SP432 RNA5SP435 RNA5SP442 RNA5SP443 RNA5SP455 RNA5SP456 RNA5SP460 RNA5SP475
RNA5SP476 RNA5SP482 RNA5SP49 RNA5SP490 RNA5SP495 RNA5SP496 RNA5SP514 RNA5SP52 RNA5SP55 RNA5SP87 RNA5SP89 RNA5SP94 RNASE11 RNASE12 RNASE2 RNASE4 RNASE7 RNASE9 RNASEH1 RNASEH2A RNASEK RNASEK-C17orf49 RNASET2 RND2 RND3
RNF10 RNF103 RNF103-CHMP3 RNF11 RNF113A RNF114 RNF115 RNF121 RNF122 RNF123 RNF126 RNF126P1 RNF128 RNF13 RNF130 RNF135 RNF138P2 RNF139 RNF139-DT RNF141 RNF145 RNF146 RNF149 RNF157 RNF166
RNF168 RNF169 RNF170 RNF175 RNF180 RNF181 RNF183 RNF185 RNF186-AS1 RNF187 RNF19A RNF19B RNF20 RNF212 RNF212B RNF213 RNF213-AS1 RNF214 RNF216 RNF216P1 RNF217 RNF217-AS1 RNF220 RNF222 RNF24
RNF25 RNF26 RNF31 RNF32 RNF32-DT RNF34 RNF38 RNF4 RNF40 RNF41 RNF44 RNF6 RNF7 RNFT1 RNFT1-DT RNGTT RNH1 RNMT RNPC3 RNPC3-DT RNPEP RNPS1 RNU1-1 RNU1-103P RNU1-125P
RNU1-138P RNU1-16P RNU1-2 RNU1-23P RNU1-36P RNU1-52P RNU1-62P RNU1-67P RNU1-80P RNU1-91P RNU11 RNU12 RNU2-17P RNU2-25P RNU2-27P RNU2-31P RNU2-3P RNU2-42P RNU2-43P RNU2-49P RNU2-8P RNU4-1 RNU4-16P RNU4-18P RNU4-2
RNU4-20P RNU4-34P RNU4-39P RNU4-40P RNU4-41P RNU4-42P RNU4-44P RNU4-47P RNU4-51P RNU4-75P RNU4-80P RNU4ATAC RNU4ATAC11P RNU4ATAC18P RNU5A-7P RNU5A-8P RNU5B-1 RNU5D-1 RNU5E-1 RNU5E-6P RNU5F-3P RNU6-1 RNU6-1006P RNU6-1031P RNU6-1045P
RNU6-1048P RNU6-1073P RNU6-1079P RNU6-107P RNU6-1083P RNU6-1089P RNU6-1090P RNU6-1092P RNU6-1104P RNU6-1123P RNU6-1146P RNU6-1147P RNU6-1150P RNU6-1183P RNU6-11P RNU6-1218P RNU6-1219P RNU6-1220P RNU6-1222P RNU6-1228P RNU6-1229P RNU6-1231P RNU6-1242P RNU6-1244P RNU6-1251P
RNU6-1261P RNU6-1271P RNU6-1272P RNU6-1276P RNU6-1284P RNU6-1305P RNU6-1316P RNU6-1322P RNU6-1335P RNU6-1337P RNU6-135P RNU6-141P RNU6-145P RNU6-147P RNU6-158P RNU6-160P RNU6-166P RNU6-178P RNU6-195P RNU6-2 RNU6-217P RNU6-219P RNU6-232P RNU6-233P RNU6-239P
RNU6-244P RNU6-249P RNU6-270P RNU6-27P RNU6-281P RNU6-291P RNU6-293P RNU6-295P RNU6-322P RNU6-32P RNU6-333P RNU6-343P RNU6-369P RNU6-371P RNU6-380P RNU6-388P RNU6-398P RNU6-399P RNU6-415P RNU6-417P RNU6-428P RNU6-430P RNU6-432P RNU6-433P RNU6-440P
RNU6-444P RNU6-453P RNU6-481P RNU6-487P RNU6-48P RNU6-494P RNU6-500P RNU6-509P RNU6-517P RNU6-523P RNU6-526P RNU6-53P RNU6-554P RNU6-558P RNU6-55P RNU6-560P RNU6-565P RNU6-566P RNU6-584P RNU6-598P RNU6-601P RNU6-607P RNU6-609P RNU6-611P RNU6-618P
RNU6-625P RNU6-640P RNU6-670P RNU6-7 RNU6-710P RNU6-729P RNU6-750P RNU6-752P RNU6-760P RNU6-797P RNU6-8 RNU6-803P RNU6-810P RNU6-817P RNU6-821P RNU6-824P RNU6-830P RNU6-831P RNU6-836P RNU6-844P RNU6-855P RNU6-859P RNU6-867P RNU6-86P RNU6-876P
RNU6-878P RNU6-881P RNU6-897P RNU6-9 RNU6-910P RNU6-912P RNU6-914P RNU6-916P RNU6-91P RNU6-92P RNU6-939P RNU6-940P RNU6-950P RNU6-951P RNU6-952P RNU6-957P RNU6-961P RNU6-969P RNU6-982P RNU6ATAC RNU6ATAC31P RNU6ATAC38P RNU6ATAC5P RNU7-113P RNU7-11P
RNU7-121P RNU7-124P RNU7-129P RNU7-134P RNU7-138P RNU7-13P RNU7-149P RNU7-156P RNU7-160P RNU7-169P RNU7-175P RNU7-179P RNU7-187P RNU7-196P RNU7-26P RNU7-27P RNU7-30P RNU7-45P RNU7-47P RNU7-4P RNU7-74P RNU7-80P RNU7-88P RNU7-97P RNVU1-21
RNVU1-28 RNVU1-3 RNVU1-34 RNVU1-4 RNVU1-6 RNY1 RNY1P1 RNY1P11 RNY1P8 RNY3 RNY3P11 RNY4 RNY4P13 RNY4P25 RNY4P27 RNY4P37 ROBO1 ROBO2 ROBO4 ROCK1 ROCK1P1 ROCK2 ROMO1 ROR2 RORA
RORA-AS1 RP1 RP1L1 RP9 RP9P RPA1 RPA2 RPA3 RPAIN RPAP1 RPAP2 RPAP3 RPE RPE65 RPF1 RPF2 RPGR RPH3A RPIA RPL10P12 RPL11 RPL12 RPL12P20 RPL13 RPL13A
RPL13AP11 RPL13AP3 RPL13P14 RPL13P4 RPL13P5 RPL14P1 RPL15 RPL15P13 RPL15P16 RPL17 RPL17-C18orf32 RPL17P15 RPL17P18 RPL17P20 RPL17P26 RPL17P27 RPL17P37 RPL17P47 RPL17P52 RPL17P6 RPL17P7 RPL18 RPL18A RPL18P8 RPL19
RPL21 RPL21P1 RPL21P103 RPL21P122 RPL21P123 RPL21P126 RPL21P18 RPL21P20 RPL21P21 RPL21P23 RPL21P25 RPL21P39 RPL21P5 RPL21P69 RPL21P72 RPL21P85 RPL21P96 RPL22 RPL22L1 RPL22P16 RPL22P20 RPL22P23 RPL23 RPL23A RPL23AP40
RPL23AP51 RPL23AP52 RPL23AP54 RPL23AP57 RPL23AP71 RPL23AP79 RPL23AP81 RPL23AP85 RPL23AP90 RPL23AP92 RPL23P10 RPL23P3 RPL23P8 RPL24 RPL24P3 RPL24P8 RPL26 RPL26L1 RPL26L1-AS1 RPL26P10 RPL27 RPL27A RPL27AP2 RPL27AP6 RPL27P6
RPL28 RPL29P35 RPL3 RPL30 RPL30P3 RPL31 RPL31P18 RPL31P20 RPL31P23 RPL31P5 RPL31P50 RPL31P51 RPL31P59 RPL31P7 RPL32 RPL32P13 RPL32P22 RPL34 RPL34-DT RPL34P28 RPL34P3 RPL34P32 RPL35 RPL35A RPL35AP
RPL35AP15 RPL35P3 RPL36 RPL36A RPL36A-HNRNPH2 RPL36AL RPL36AP1 RPL36AP26 RPL36AP54 RPL36P12 RPL36P7 RPL36P8 RPL37A RPL37A-DT RPL37P20 RPL37P6 RPL38 RPL39 RPL39L RPL39P28 RPL4 RPL41 RPL4P3 RPL4P5 RPL5
RPL5P24 RPL5P4 RPL5P7 RPL6 RPL6P13 RPL6P19 RPL7 RPL7A RPL7AP14 RPL7AP26 RPL7AP34 RPL7AP47 RPL7AP50 RPL7AP52 RPL7AP60 RPL7AP65 RPL7AP73 RPL7AP77 RPL7L1 RPL7P10 RPL7P12 RPL7P22 RPL7P24 RPL7P25 RPL7P33
RPL7P35 RPL7P49 RPL7P5 RPL8 RPL8P5 RPL9 RPL9P12 RPL9P19 RPLP0 RPLP0P10 RPLP1 RPLP1P13 RPLP1P9 RPLP2 RPN1 RPN2 RPP21 RPP40 RPPH1 RPRD1A RPRD1B RPRD2 RPRM RPS10P20 RPS10P27
RPS10P30 RPS11 RPS12 RPS12P31 RPS12P5 RPS12P6 RPS13 RPS13P8 RPS14 RPS14P7 RPS15 RPS15A RPS15AP13 RPS15AP15 RPS15AP20 RPS15AP27 RPS15AP29 RPS15AP7 RPS15P4 RPS16 RPS17 RPS18 RPS18P14 RPS19P5 RPS2
RPS20P23 RPS20P28 RPS20P9 RPS23 RPS23P1 RPS24P6 RPS25 RPS26 RPS26P23 RPS26P27 RPS27 RPS27A RPS27AP14 RPS27L RPS27P22 RPS28 RPS29 RPS29P14 RPS29P20 RPS29P22 RPS29P31 RPS29P4 RPS2P10 RPS2P18 RPS2P29
RPS2P32 RPS2P33 RPS2P49 RPS2P51 RPS2P8 RPS3 RPS3A RPS3AP1 RPS3AP11 RPS3AP25 RPS3AP26 RPS3AP44 RPS3AP49 RPS4X RPS4XP13 RPS4XP3 RPS4XP8 RPS5P5 RPS5P6 RPS5P7 RPS6 RPS6KA1 RPS6KA2 RPS6KA5 RPS6KL1
RPS6P5 RPS7 RPS8 RPS9 RPSA RPSAP11 RPSAP31 RPSAP32 RPSAP46 RPSAP52 RPSAP65 RPTOR RPUSD1 RPUSD3 RPUSD4 RRAGC RRAGC-DT RRAS RRAS2 RREB1 RRM1 RRM2 RRM2B RRN3 RRP1

Factor: SOX8 (SRY-box transcription factor 8)
